Guide to Pharmacology Chemical Ligands of Receptors
Organism: Homo sapiens
Source: Harmonizome
Chemical ligand-receptor interactions curated by experts

## [11C]xanomeline
Genes: CHRM1

## [125I]NPY
Genes: NPY1R, NPY2R

## L-366 948
Genes: OXTR

## [3H]A81988
Genes: AGTR1

## [D-Pro4 D-Trp7 9 10]substance P (4-11)
Genes: GRPR

## [3H]banyu (I)
Genes: CCR3

## [125I]PrRP31
Genes: PRLHR

## [3H]GR 125 743
Genes: HTR1B, HTR1D

## [3H](R)-NPTS
Genes: SLC6A9

## SNAP-7941
Genes: MCHR1

## [Arg19]PTH-(1-34) (human)
Genes: PTH1R

## [3H]flunitrazepam
Genes: GABRA1, GABRA2, GABRA3, GABRA5

## [125I]PTA-OH
Genes: TBXA2R

## PHA-543613
Genes: CHRNA7

## [14C]ascorbic acid
Genes: SLC23A1, SLC23A2

## [3H]ZM 241385
Genes: ADORA2A, ADORA2B

## Ac-c[Cys-Glu-His-D-Phe-Arg-Trp-D-Cys]-Pro-Pro-Lys-Asp-NH2
Genes: MC5R

## [3H]HEMADO
Genes: ADORA3

## [125I]resiniferatoxin
Genes: TRPV1

## [3H]PAF
Genes: PTAFR

## (3R 5R)-7-[4-(4-fluorophenyl)-2-methyl-1-(propan-2-yl)-1H-pyrrol-3-yl]-3 5-dihydroxyheptanoate
Genes: HMGCR

## [3H]2-deoxyglucose
Genes: SLC2A1, SLC2A2, SLC2A3, SLC2A4

## [D-Trp32]NPY
Genes: NPY2R, NPY5R

## [125I]CXCL16
Genes: CXCR6

## (3R 5R)-7-(3-{[3-(carbamoylmethyl)phenyl]sulfamoyl}-4 5-bis(4-fluorophenyl)-2-(propan-2-yl)-1H-pyrrol-1-yl)-3 5-dihydroxyheptanoate
Genes: HMGCR

## [2Ala]-galparan
Genes: GALR1

## [3H]naltriben
Genes: OPRD1

## [111In]DOTA-NOC
Genes: SSTR2, SSTR3, SSTR5

## [3H](Pyr1)[Met(0)11]-apelin-13
Genes: APLNR

## [3H]CCK-8 (human mouse rat)
Genes: SLCO1B3

